hsa-miR-4289
Homo sapiens, Harmonizome dataset TargetScan Predicted Nonconserved microRNA Targets

Link: http://www.targetscan.org/cgi-bin/targetscan/vert_70/targetscan.cgi?mirg=hsa-miR-4289
Set type: microRNA
Association: target gene-microRNA associations predicted using nonconserved miRNA seed sequences
Measurement: association by computational motif search

Genes (343):
TBC1D32, SEC16B, CRTC3, SLC16A9, CD46, DDX60L, IL12B, SLC25A40, PTHLH, CFAP300, PHYHIPL, ZCCHC7, SATB1, LAP3, XDH, GRB2, SLC45A2, TLK2, FAM13C, ZNF568, AMELX, WIF1, CYP24A1, FOXD4L4, CCNG1,
LILRB2, CIAO2B, GCSAML, DSG1, FOXD4L5, TRNT1, CIBAR1, LRRC59, ZNF567, SERP1, DAND5, C1orf116, FAM3C, UBXN2B, GOLGA7, SCD5, CFL2, TRIM48, THAP10, CD276, SLC25A21, ENY2, PLAA, C18orf54, TOMM5,
AACS, TAF1, CHAC2, PTER, WTAP, DEUP1, TRPM3, FGF7, SMLR1, ARL13B, SLC39A9, FAXC, STK39, LDB2, ABHD6, MTMR12, UMODL1, BRCA2, LILRB4, DYDC2, SPTLC3, GATAD1, LRRK2, USP3, NCMAP,
TNFSF14, FAM120A, RCAN2, VGLL3, AFF1, AGBL2, ZNF557, FAT3, VCAN, AGER, DCLK3, CYP1A2, DNAJC16, CTTN, ARMC6, C6, CCDC149, SP7, PTCHD4, SELL, SEC14L6, DEK, DTNA, LOC100505549, GALR1,
MCM9, PBX3, MRPL57, SLC36A2, PPM1E, KIAA1958, HINT3, ZNF782, ARHGAP12, SLC12A8, RINL, ZNF773, PCDH15, CCR8, ZBTB9, NPTN, RAB27B, SP100, ST6GAL2, ZFP14, MYC, MYO1E, CCDC25, DNTT, GIMAP4,
INPP4B, CCN4, C5orf34, SLC11A2, ZNF778, CHD2, TRIM36, FGF14, LRRTM2, HYCC2, YTHDC2, HEPN1, MSANTD2, RPS11, ENSA, TMEM215, BNC1, SYT1, TRIB1, ZNF334, DRAM1, HSFY1, DDAH1, AK5, GBP1,
PDE4B, GJB7, PHACTR1, IL17F, FLNB, ZNF407, AASS, PWWP2A, SNX20, HYAL1, HSFY2, ZNF546, PSMD6, NEUROD6, NUDT21, PROM2, RNF103, GLCE, MED21, PEX6, UTS2, LILRB1, MARCHF1, AKR1C2, EEIG2,
CLPX, IPO7, NLRC5, RDH10, TMEM50A, KANK4, PRR27, TBCK, CTSZ, MAP3K21, ACTR10, TMEM174, MPC2, TRERF1, HEMGN, SAR1B, PRMT2, MATN3, RUFY2, PRR15, SON, SMCHD1, LRRC8C, DNAI7, SLC26A7,
NTN4, RNF2, KLK7, RASSF8, MMP16, CARF, KCTD7, CA5A, DGKH, ZNF468, CEP170, KRABD5, HEPACAM2, SLC40A1, HMGN5, HNRNPDL, GTF2I, GSTT1, FEM1C, TPH2, DPYD, XIAP, SCN5A, TECRL, VSTM4,
SYNPR, ARHGEF38, QSER1, KLHL1, OPRK1, CUL4A, MAD2L1BP, TNFSF11, ZZZ3, PTPRD, UBA2, RNF170, RNF186, SNAPC1, DYNLT1, HNRNPA3, GLRX3, BCDIN3D, MTMR8, MEOX2, KRTAP19-3, HPS5, SLC10A4, SLC15A2, C9orf72,
DBT, RPE, CRH, WBP11, NCBP1, STEAP1B, GALNT4, GCOM1, FAM162B, RNF113B, LRP2BP, NOAZFP, SLC25A32, HOXA1, OXTR, TRIM23, COMMD2, TMEM196, RNF114, SNUPN, STS, CRISP1, POC1B-GALNT4, ARL5A, NDST3,
GLRX, UBR5, BPGM, PPCS, RCBTB2, CCDC88A, C4orf33, NXPH3, FUT1, TFAM, SAP18, ZBED8, TMEM176B, SYNPO, SLC30A5, ZNF441, ADAMTS1, SLITRK2, ETS1, ATP8B1, KLHL32, ASCC3, ATF3, PLPP5, ARPIN,
TSHR, SLC6A15, ALPK1, TRIM63, BMI1, GRIK2, FREM2, MCOLN3, ANGPTL1, PDZD11, CUL5, ERBB4, PLXDC1, SPINK8, SVEP1, ICAM1, SEMA3E, EEA1, EBF4, COMMD3-BMI1, PFN2, SPOCK3, EREG, TUB, C9orf152,
SFTPA1, PDE10A, SFTPA2, TOR1B, TMA16, AKAP19, IGF2BP2, KGD4, PLCB1, TFB1M, AMT, NNT, TMEFF1, GTPBP10, STMN1, KCNQ5, MSANTD3-TMEFF1, GULP1
